ARL8A
Homo sapiens, miEAA, miRTarBase mature

microRNAs (83):
hsa-miR-1468-3p hsa-miR-939-5p hsa-miR-524-5p hsa-miR-1295b-5p hsa-miR-1908-5p hsa-miR-6825-5p hsa-miR-6726-5p hsa-miR-4795-5p hsa-miR-4772-3p hsa-miR-5580-3p hsa-miR-520d-5p hsa-miR-4698 hsa-miR-6777-5p hsa-miR-548g-5p hsa-miR-6751-5p hsa-miR-2276-3p hsa-miR-8061 hsa-miR-19a-3p hsa-miR-548f-5p hsa-miR-4804-3p hsa-miR-1272 hsa-miR-146a-5p hsa-miR-3184-5p hsa-miR-6752-5p hsa-miR-103a-3p
hsa-miR-296-5p hsa-miR-548x-5p hsa-miR-7704 hsa-miR-1252-3p hsa-miR-6885-3p hsa-miR-891b hsa-miR-190a-3p hsa-miR-920 hsa-miR-19b-3p hsa-miR-7-2-3p hsa-miR-3662 hsa-miR-4731-5p hsa-miR-4482-5p hsa-miR-6785-5p hsa-miR-4749-5p hsa-miR-548aj-5p hsa-miR-5787 hsa-miR-1343-5p hsa-miR-6877-5p hsa-miR-6803-5p hsa-miR-4638-5p hsa-miR-573 hsa-miR-146b-5p hsa-miR-4760-5p hsa-miR-654-5p
hsa-miR-4300 hsa-miR-6889-5p hsa-miR-6845-3p hsa-miR-663a hsa-miR-3130-5p hsa-miR-5011-5p hsa-miR-4720-3p hsa-miR-7153-5p hsa-miR-6787-5p hsa-miR-6883-5p hsa-miR-548aw hsa-miR-423-5p hsa-miR-4773 hsa-miR-541-3p hsa-miR-5591-5p hsa-miR-7-1-3p hsa-miR-4728-5p hsa-miR-1912-3p hsa-miR-361-3p hsa-miR-589-5p hsa-miR-7110-5p hsa-miR-637 hsa-miR-3616-5p hsa-miR-1277-5p hsa-miR-6781-5p
hsa-miR-4505 hsa-miR-1228-5p hsa-miR-4706 hsa-miR-149-3p hsa-miR-6842-5p hsa-miR-331-3p hsa-miR-3646 hsa-miR-6835-5p
